Organism: Drosophila melanogaster
Source: Alliance of Genome Resources disease annotations
Evidence codes: IEA electronic annotation

Associated genes (2):
- Fip1 (Factor interacting with poly(A) polymerase 1): implicated via orthology, IEA based on FIP1L1 (Hsa)
- Pvr (PDGF- and VEGF-receptor related): implicated via orthology, IEA based on PDGFRA (Hsa)

Further genes annotated to more specific terms (1):
Meltrin

Disease: hypereosinophilic syndrome
A leukocyte disease that is characterized by high numbers of eosinophils which over time enter various tissues, eventually damaging organs.
Identifier: DOID:999
Synonyms: eosinophilic leukemia; Eosinophilic Leukemias; eosinophilic leukocytosis; HES; Hypereosinophilic Syndromes; Loeffler's endocarditis
Parent terms: is a syndrome; is a Eosinophilia
Child terms with annotated genes: pulmonary eosinophilia (1)
